sensorineural hearing loss disorder
Homo sapiens, GenCC gene-disease validity submissions

Identifier: MONDO:0020678

Genes (5):
- ANKRD24 (ankyrin repeat domain 24): limited (autosomal recessive, Ambry Genetics); limited (autosomal recessive, PanelApp Australia) PMID:39434538; moderate (autosomal recessive, LiferaOmics) PMID:35175278 PMID:39434538
- FOXF2 (forkhead box F2): moderate (autosomal recessive, PanelApp Australia) PMID:22022403 PMID:30561639
- OXR1 (oxidation resistance 1): strong (autosomal recessive, PanelApp Australia) PMID:36130215
- THOC1 (THO complex subunit 1): limited (autosomal dominant, Ambry Genetics)
- PKHD1L1 (PKHD1 like 1): strong (autosomal recessive, PanelApp Australia) PMID:38459354
